GO term: L-lysine N6-acetyltransferase activity, acting on acetyl phosphate as donor
Species: Caenorhabditis elegans
Database: Gene Ontology annotations
Description: Catalysis of the reaction: acetyl phosphate + L-lysine = phosphate + N6-acetyl-L-lysine.
Identifier: GO:0004468
Synonyms: lysine acetyltransferase activity; lysine N-acetyltransferase activity, acting on acetyl phosphate as donor
Parent terms: is a L-amino-acid N-acetyltransferase activity
Aspect: molecular function
Evidence codes: IDA direct assay; ISS sequence or structural similarity

Genes annotated directly (3):
- atat-2 (Alpha-tubulin N-acetyltransferase 2): enables, ISS PMID:20829795
- mec-17 (Alpha-tubulin N-acetyltransferase 1;N-acetyltransferase domain-containing protein): enables, ISS PMID:20829795
- cbp-1 (Protein cbp-1): enables, IDA (has input pop-1) PMID:12651889
